# cellular response to flavonoid

Organism: Rattus norvegicus
Source: Gene Ontology annotations
Aspect: biological process
Evidence codes: ISO sequence orthology; ISS sequence or structural similarity

Any process that results in a change in state or activity of a cell (in terms of movement, secretion, enzyme production, gene expression, etc.) as a result of a flavonoid stimulus.

Genes annotated directly (1):
- Ip6k2 (inositol hexakisphosphate kinase 2): involved in, ISS; ISO

Identifier: GO:1905396
Parent terms: is a cellular response to oxygen-containing compound; is a response to flavonoid
